Organism: Gallus gallus
Source: Gene Ontology annotations
Aspect: biological process
Evidence codes: IEA electronic annotation

Genes annotated directly (1):
- PTCH1 (patched 1): involved in, IEA

GO term: neural plate axis specification
The pattern specification process in which the axes of the nervous system are established.
Identifier: GO:0021997
Parent terms: is a embryonic axis specification; part of neural plate development; part of neural plate pattern specification
